Organism: Pseudomonas aeruginosa PAO1
Source: Gene Ontology annotations
Aspect: molecular function
Evidence codes: IEA electronic annotation

Genes annotated directly (1):
- chiC (chitinase): enables, IEA

GO term: endochitinase activity
Catalysis of the hydrolysis of nonterminal (1->4)-beta linkages of N-acetyl-D-glucosamine (GlcNAc) polymers of chitin and chitodextrins. Typically, endochitinases cleave randomly within the chitin chain.
Identifier: GO:0008843
Synonyms: 1,4-beta-poly-N-acetylglucosaminidase; chitinase; chitodextrinase; poly-beta-glucosaminidase
Parent terms: is a chitinase activity
